Organism: Xenopus laevis
Source: Alliance of Genome Resources disease annotations
Evidence codes: IEA electronic annotation

Associated genes (1):
- man2b1.L (mannosidase, alpha, class 2B, member 1 L homeolog): implicated via orthology, IEA based on MAN2B1 (Hsa)

Disease: alpha-mannosidosis
A lysosomal storage disease that has material basis in deficiency of the alpha-D-manosidase enzyme resulting in the impairment of cell function from a build up of complex sugars derived from glycoproteins in the lysosome.
Identifier: DOID:3413
Synonyms: alpha-D-mannosidosis; alpha mannosidase B deficiency; alpha-mannosidase deficiencies; alpha-mannosidase deficiency; alpha-Mannosidoses; alpha-mannosidosis, type I
Parent terms: is a Mannosidase Deficiency Diseases
